Transcription factor: TFEB (transcription factor EB)
Species: Homo sapiens
Database: ChEA3 tissue library, brain
Content: genes co-expressed with the factor in samples of this tissue

Co-expressed genes (300):
FA2H, HAPLN2, CDK18, CARNS1, GPIHBP1, MYRF, MOG, TMEM235, SEPTIN4, CMTM5, PLXNB3, CNP, PLEKHB1, GJC2, ABCA2, PRR18, CSRP1, SUN2, TSC22D4, NDRG1, LMTK1, BOK, MAG, SOX10, PAQR6,
DAAM2, TF, CNDP1, CRYAB, BIN1, PTGDS, DBNDD2, TMEM63A, SEMA3B, TTYH2, ZCCHC24, PHLDB1, GPRC5B, LGI3, PADI2, EFHD1, HSPA2, CERCAM, SHISA4, SIRT2, GSN, ARRDC2, APOD, PLEKHH1, TMEM151A,
RGCC, LHPP, APLP1, CDC42EP1, TP53INP2, IGSF8, CTSF, CLDND1, GPR37, ADORA1, TNS2, ARHGAP23, MAP6D1, S100B, RNASE1, MBP, ROGDI, NDRG2, FGF1, MAL, COL9A2, HIP1R, SELENOP, SGK1, ARHGEF37,
SLC5A11, OPALIN, CAPN3, HHATL, WBP2, DPP7, HDAC11, NIPAL3, PPP1R14A, ZBTB47, RAPGEF3, S1PR5, QDPR, DYSF, FEZ1, AGT, RTKN, TMEM144, TNFSF12, SELENOW, FAM107A, ERMN, KCNJ10, GLDN, HR,
ADAP1, GPR37L1, RHOB, DNAJB2, ABTB1, FOXO4, ITPK1, TUBB4A, IPO13, INF2, GJB1, BCAS1, TMCC2, MYO15B, ITPKB, YPEL3, VSIR, TMEM278, COBL, PDK4, HID1, TPPP, KLK6, SEPTIN8, SNTA1,
OLIG1, PXK, ALDOC, SRCIN1, UGT8, MOBP, FKBP8, CYP2J2, TOM1L2, HSPB8, AIFM3, APOE, CBR1, TMC6, SEMA4D, GALNT15, GNG7, SNCB, KIF1C, LPAR1, HTRA1, NFIX, FXYD1, SEC14L5, CYP27A1,
GAL3ST1, PLP1, ATP6V0E2, KIAA1755, ACO2, P2RX7, SLC22A17, TPCN1, MAP1LC3A, TNK2, PLEKHG3, ITM2C, FAIM2, MGLL, SLC48A1, CHADL, PNPLA6, VWF, TMBIM1, CST3, FAAH, THRA, HCN2, PIP4K2A, APLNR,
OMG, SLCO2B1, MAPK8IP1, ZER1, MAN2A2, RGS11, NAPA, PIK3IP1, ASPHD1, APBB1, PDIA2, ENPP2, CLU, SLC31A2, SOX8, AC007325.2, CLDN11, LCNL1, COL16A1, ELMO1, EVI2A, SLCO1A2, MAP4, FBXO2, ATP1B2,
SCN1B, RNF220, MYH14, MINK1, MT-ND2, CNTN2, CD22, SNORC, SIRPA, NR1H2, ELOVL1, SSH3, GATM, SH3GLB2, ST6GALNAC6, CBX7, NCDN, CD74, IZUMO4, GAS2L1, PPP1R1B, KIF19, AL513122.1, CLIP2, PPP1R16B,
ABHD8, FBXW4, MTSS2, CD81, TBC1D17, NHERF2, TMEM125, PPP2R5B, CAMK2B, RHBDL1, S100A1, ADARB2, HSD11B1, MAPK8IP3, RAMP1, CSF1R, CNTNAP4, HLA-E, MT-ND4L, MAOB, TPP1, PHYHIP, KIFC2, ALAD, NACAD,
PMP22, PINK1, ARHGEF4, EPN2, ARHGEF1, KCNJ9, GUK1, TNS1, CEND1, AC145212.2, FAXDC2, SLC6A1, TMEM59L, MAFK, LYNX1, RAB4B, TLE5, B3GAT1, GRINA, SLC27A1, CTSD, SPOCK1, PACS2, TMIGD3, NACC2,
JADE2, PRKCZ, PKP4, CAMTA2, DGKZ, PREX1, MAP3K10, PLAAT3, TSPAN15, NR1D1, UNC5A, DMTN, BHLHE41, ENHO, ASPA, SCD5, ALDH1L1, PARVG, EPHX1, EVI5L, GRM3, MTURN, PC, GRIN2C, KLC2
